VASH1 (Homo sapiens): relations recorded in curated interaction databases

VASH1 interacts with AMY1A (IntAct/BioGRID) [PMID 28514442]; AMY1B (IntAct/BioGRID) [PMID 28514442]; AMY1C (IntAct/BioGRID) [PMID 28514442]; DHPS (IntAct/BioGRID) [PMID 25416956]; HSPA1L (BioGRID) [PMID 26186194]; HSPA6 (BioGRID) [PMID 26186194]; HSPA8 (BioGRID) [PMID 26186194, 33961781]; ISOC2 (BioGRID) [PMID 33961781]; PAXX (IntAct/BioGRID) [PMID 28514442]; PGAM2 (BioGRID) [PMID 33961781]; RAB6B (IntAct/BioGRID) [PMID 28514442]; RAP1GDS1 (IntAct/BioGRID) [PMID 28514442]; RHOA (IntAct/BioGRID) [PMID 28514442]; SVBP (IntAct/BioGRID) [PMID 20736312, 31235910, 31270470]; TUFM (IntAct/BioGRID) [PMID 30021884].